ART1 (Homo sapiens): relations recorded in curated interaction databases

ART1 interacts with ANLN (BioGRID) [PMID 31586073]; ATR (BioGRID) [PMID 33961781]; ERMP1 (BioGRID) [PMID 33961781]; GHITM (BioGRID) [PMID 33961781]; IMPDH1 (BioGRID) [PMID 33961781]; OR52N5 (BioGRID) [PMID 33961781]; PDGFB (HPRD) [PMID 11498506]; SIRT2 (BioGRID) [PMID 33961781].